Organism: Drosophila melanogaster
Source: FlyBase phenotype annotations (phenotypic class, or the anatomical structure affected)

Genes whose perturbation gives this phenotype (8):
- Cep290 (Centrosomal protein 290kDa): Cep290<0153-G4> (spermatogenesis) PMID:31821146
- Dic61B (Dynein intermediate chain at 61B): Dic61B<ms21> PMID:22145020
- dila (dilatory): dila<81> PMID:21750193
- DZIP1 (DZIP1): DZIP1<1> (spermatogenesis) PMID:31821146; DZIP1<1> (adult stage) PMID:31821146
- Fam92 (Fam92): Fam92<1> (adult stage) PMID:31821146; Fam92<1> (spermatogenesis) PMID:31821146
- Fmr1 (Fragile X messenger ribonucleoprotein 1): Fmr1<Δ50M> PMID:20442204
- lup-1 (loop unfolding protein-1): lup-1<HB223> (ectopic) PMID:15338233; lup-1<HB223> (increased number) PMID:15338233
- lup-2 (loop unfolding protein-2): lup-2<HB267> (increased number) PMID:15338233; lup-2<HB267> (ectopic) PMID:15338233

Phenotype: axonemal microtubule
